# colorectal adenocarcinoma

Organism: Drosophila melanogaster
Source: Alliance of Genome Resources disease annotations
Evidence codes: IEA electronic annotation

A colorectal carcinoma that derives from epithelial cells of glandular origin.

Associated genes (68):
- Arpc2 (Actin-related protein 2/3 complex, subunit 2): marker via orthology, IEA based on ARPC2 (Hsa)
- bbg (big bang): implicated via orthology, IEA based on IL16 (Hsa)
- BORCS5 (BLOC-1 related complex subunit 5): implicated via orthology, IEA based on BORCS5 (Hsa)
- Brd8 (Bromodomain containing 8): marker via orthology, IEA based on Brd8 (Rno)
- bsk (basket): marker via orthology, IEA based on MAPK8 (Hsa)
- btl (breathless): implicated via orthology, IEA based on FGFR2 (Hsa)
- CAH16 (Carbonic anhydrase 16): marker via orthology, IEA based on CA12 (Hsa)
- CAH4 (Carbonic anhydrase 4): marker via orthology, IEA based on CA12 (Hsa)
- CAH5 (Carbonic anhydrase 5): marker via orthology, IEA based on CA12 (Hsa)
- CAH6 (Carbonic anhydrase 6): marker via orthology, IEA based on CA12 (Hsa)
- CAH7 (Carbonic anhydrase 7): marker via orthology, IEA based on CA12 (Hsa)
- CAH9 (Carbonic anhydrase 9): marker via orthology, IEA based on CA12 (Hsa)
- CG10226 (uncharacterized protein): implicated via orthology, IEA based on ABCB1 (Hsa); IEA based on Abcb1b (Rno)
- CG17652 (uncharacterized protein): implicated via orthology, IEA based on UTP23 (Hsa)
- CG7231 (uncharacterized protein): implicated via orthology, IEA based on FAM151A (Hsa)
- Cyp12a4 (Cytochrome P450 12a4): implicated via orthology, IEA based on CYP24A1 (Hsa)
- Cyp12a5 (Cytochrome P450 12a5): implicated via orthology, IEA based on CYP24A1 (Hsa)
- Cyp12b2 (Cytochrome P450 12b2): implicated via orthology, IEA based on CYP24A1 (Hsa)
- Cyp12c1 (Cytochrome P450 12c1): implicated via orthology, IEA based on CYP24A1 (Hsa)
- Cyp12d1-d (Cytochrome P450 12d1 distal): implicated via orthology, IEA based on CYP24A1 (Hsa)
- Cyp12d1-p (Cytochrome P450 12d1 proximal): implicated via orthology, IEA based on CYP24A1 (Hsa)
- Cyp12e1 (Cytochrome P450 12e1): implicated via orthology, IEA based on CYP24A1 (Hsa)
- Cyp301a1 (Cytochrome P450 301a1): implicated via orthology, IEA based on CYP24A1 (Hsa)
- Cyp49a1 (Cytochrome P450 49a1): implicated via orthology, IEA based on CYP24A1 (Hsa)
- Diap2 (Death-associated inhibitor of apoptosis 2): marker via orthology, IEA based on BIRC7 (Hsa)
- Dok (Downstream of kinase): implicated via orthology, IEA based on DOK3 (Hsa)
- E(z) (Enhancer of zeste): implicated via orthology, IEA based on EZH2 (Hsa)
- E5 (E5): marker via orthology, IEA based on EMX2 (Hsa)
- eag (ether a go-go): implicated via orthology, IEA based on KCNH1 (Hsa)
- Egfr (Epidermal growth factor receptor): marker via orthology, IEA based on ERBB3 (Hsa)
- ems (empty spiracles): marker via orthology, IEA based on EMX2 (Hsa)
- Fur1 (Furin 1): implicated via orthology, IEA based on PCSK4 (Hsa)
- gskt (gasket): marker via orthology, IEA based on GSK3B (Hsa)
- GstT1 (Glutathione S transferase T1): implicated via orthology, IEA based on GSTT1 (Hsa)
- GstT2 (Glutathione S transferase T2): implicated via orthology, IEA based on GSTT1 (Hsa)
- GstT3 (Glutathione S transferase T3): implicated via orthology, IEA based on GSTT1 (Hsa)
- GstT4 (Glutathione S transferase T4): implicated via orthology, IEA based on GSTT1 (Hsa)
- Gtpx (Glutathione peroxidase homolog with thioredoxin peroxidase activity): implicated via orthology, IEA based on GPX4 (Hsa)
- htl (heartless): implicated via orthology, IEA based on FGFR2 (Hsa)
- JhI-21 (Juvenile hormone Inducible-21): marker via orthology, IEA based on SLC7A5 (Hsa)
- Jra (Jun-related antigen): marker via orthology, IEA based on JUN (Hsa), JUNB (Hsa)
- kay (kayak): marker via orthology, IEA based on FOS (Hsa)
- lz (lozenge): marker via orthology, IEA based on RUNX1 (Hsa)
- Mdr49 (Multi drug resistance 49): implicated via orthology, IEA based on Abcb1b (Rno); IEA based on ABCB1 (Hsa)
- Mdr50 (Multi drug resistance 50): implicated via orthology, IEA based on Abcb1b (Rno); IEA based on ABCB1 (Hsa)
- Mdr65 (Multi drug resistance 65): implicated via orthology, IEA based on Abcb1b (Rno); IEA based on ABCB1 (Hsa)
- mnd (minidiscs): marker via orthology, IEA based on SLC7A5 (Hsa)
- Myd88 (Myd88): marker via orthology, IEA based on MYD88 (Hsa)
- Nca (Neurocalcin): marker via orthology, IEA based on HPCA (Hsa)
- p53 (p53): marker via orthology, IEA based on TP73 (Hsa); IEA based on TP53 (Hsa)
- pnr (pannier): implicated via orthology, IEA based on GATA6 (Hsa)
- Pvr (PDGF- and VEGF-receptor related): implicated via orthology, IEA based on FLT3 (Hsa), KDR (Hsa); IEA based on KDR (Hsa)
- Raf (Raf oncogene): implicated via orthology, IEA based on BRAF (Hsa) | marker via orthology, IEA based on RAF1 (Hsa)
- rictor (rapamycin-insensitive companion of Tor): marker via orthology, IEA based on RICTOR (Hsa)
- rl (rolled): implicated via orthology, IEA based on MAPK1 (Hsa), MAPK3 (Hsa)
- RNaseX25 (Ribonuclease X25): implicated via orthology, IEA based on RNASET2 (Hsa)
- Rsph1 (Radial spoke head protein 1): implicated via orthology, IEA based on RSPH1 (Hsa)
- RunxA (Runt related A): marker via orthology, IEA based on RUNX1 (Hsa)
- RunxB (Runt related B): marker via orthology, IEA based on RUNX1 (Hsa)
- sgg (shaggy): marker via orthology, IEA based on GSK3B (Hsa)
- Snr1 (Snf5-related 1): marker via orthology, IEA based on SMARCB1 (Hsa)
- Stat92E (Signal-transducer and activator of transcription protein at 92E): marker via orthology, IEA based on STAT5B (Hsa) | implicated via orthology, IEA based on STAT5B (Hsa)
- tai (taiman): marker via orthology, IEA based on NCOA2 (Hsa)
- Tpst (Tyrosylprotein sulfotransferase): implicated via orthology, IEA based on TPST1 (Hsa)
- trx (trithorax): implicated via orthology, IEA based on KMT2B (Hsa)
- Ts (Thymidylate synthase): marker via orthology, IEA based on Tyms (Rno)
- XRCC1 (XRCC1): implicated via orthology, IEA based on XRCC1 (Hsa)
- YME1L (YME1 like ATPase): implicated via orthology, IEA based on YME1 (Sce)

Further genes annotated to more specific terms (32):
Mi-2, GstO2, Apc2, srp, hep, Pi3K21B, Pfas, Fur2, AnxB11, Daxx, se, SMC2, GstO1, Dsp1, eEF2, Nos, arm, hop, B52, Rac2, Src42A, fkh, Tet, puml, agt,
Utx, FeCH, Apc, GATAd, GstO3, hyd, Rac1

Identifier: DOID:0050861
Synonyms: ADENOCARCINOMA OF THE LARGE INTESTINE
Parent terms: is a colorectal carcinoma; is a adenocarcinoma
Child terms with annotated genes: rectum adenocarcinoma (5); colon adenocarcinoma (60)
